Organism: Homo sapiens
Source: Enrichr library Rummagene signatures
Set type: gene sets mined from supplementary tables of open-access papers
Resource: https://rummagene.com/

Labelled up (36):
- ABI3BP (ABI family member 3 binding protein)
- AGT (angiotensinogen)
- BCHE (butyrylcholinesterase)
- CCL21 (C-C motif chemokine ligand 21)
- CGA (glycoprotein hormones, alpha polypeptide)
- DAPK1 (death associated protein kinase 1)
- DUSP1 (dual specificity phosphatase 1)
- EDNRB (endothelin receptor type B)
- ELAVL2 (ELAV like RNA binding protein 2)
- EMP3 (epithelial membrane protein 3 (MAM blood group))
- FABP3 (fatty acid binding protein 3)
- GPC3 (glypican 3)
- ITM2A (integral membrane protein 2A)
- LIX1L (limb and CNS expressed 1 like)
- MAGEA10 (MAGE family member A10)
- MAGEA11 (MAGE family member A11)
- MAGEA3 (MAGE family member A3)
- MAGEA4 (MAGE family member A4)
- MAGEA6 (MAGE family member A6)
- MAGEA8 (MAGE family member A8)
- MAGEA9 (MAGE family member A9)
- MAGEA9B (MAGE family member A9B)
- NEK2 (NIMA related kinase 2)
- RGCC (regulator of cell cycle)
- SFRP1 (secreted frizzled related protein 1)
- SGK1 (serum/glucocorticoid regulated kinase 1)
- SPP1 (secreted phosphoprotein 1)
- TACR1 (tachykinin receptor 1)
- TCEAL9 (transcription elongation factor A like 9)
- TIMP3 (TIMP metallopeptidase inhibitor 3)
- TMEM98 (transmembrane protein 98)
- TNFRSF11B (TNF receptor superfamily member 11b)
- VAMP8 (vesicle associated membrane protein 8)
- VEGFC (vascular endothelial growth factor C)
- WDR44 (WD repeat domain 44)
- WNT5A (Wnt family member 5A)

Set: PMC7672319-mmc4.xlsx-ApoptosisMSigDB62 ORdeath-HERNANDEZ MITOTIC ARREST BY DOCETAXEL 1 UP
Study: PMC7672319
